Gene list: H3K4me1_CH12.LX_mm9_1 (part 2 of 2)
Species: Mus musculus (genes given as human orthologs)
Database: Harmonizome dataset ENCODE Histone Modification Site Profiles
Set type: histone modification site profile
Association: gene-histone modification site profile associations by modification of histone near gene in cell line
Measurement: histone DNA-binding by ChIP-seq

Genes, continued:
MRPL3, MRPL30, MRPL33, MRPL34, MRPL35, MRPL37, MRPL38, MRPL39, MRPL41, MRPL43, MRPL46, MRPL47, MRPL48, MRPL50, MRPL53, MRPL57, MRPL9, MRPS11, MRPS12, MRPS14, MRPS15, MRPS18C, MRPS2, MRPS21, MRPS23,
MRPS24, MRPS28, MRPS34, MRPS35, MRRF, MRTFB, MRTO4, MS4A7, MSH3, MSL3B, MSN, MSRB1, MST1R, MSTO1, MT3, MTA1, MTA2, MTA3, MTCH1, MTCL2, MTERF1, MTERF2, MTERF3, MTERF4, MTF1,
MTFP1, MTFR1, MTFR1L, MTFR2, MTHFR, MTHFSD, MTIF2, MTIF3, MTMR10, MTMR11, MTMR12, MTMR14, MTMR2, MTMR3, MTMR9, MTO1, MTOR, MTPAP, MTRES1, MTREX, MTRF1L, MTRR, MTX1, MTX2, MUC20,
MUL1, MUM1, MUTYH, MVB12A, MVD, MVK, MVP, MX1, MX2, MXD3, MXI1, MXRA8, MYADM, MYADML2, MYBL1, MYBL2, MYBPC2, MYBPHL, MYCBP, MYCBP2, MYCBPAP, MYD88, MYDGF, MYG1, MYH10,
MYH13, MYH14, MYH2, MYL11, MYL12A, MYL12B, MYL6, MYL7, MYO18A, MYO19, MYO1C, MYO1F, MYO1G, MYO1H, MYO5A, MYO7A, MYO9B, MYOM1, MYOM3, MYPOP, MYSM1, MYZAP, MZB1, MZT2A, N4BP2L1,
NAA20, NAA25, NAA30, NAA35, NAA60, NAA80, NAAA, NAB1, NABP1, NABP2, NACAD, NACC2, NADK, NAE1, NAGA, NAGLU, NAGPA, NAIF1, NAIP, NANOG, NANP, NAPA, NAPEPLD, NAPSA, NARS1,
NASP, NAT14, NAT8, NAT9, NATD1, NAXD, NAXE, NBEAL2, NBN, NCAPG2, NCAPH2, NCBP3, NCF1, NCF2, NCF4, NCK2, NCKAP1, NCKAP1L, NCKIPSD, NCLN, NCOA5, NCOR2, NCSTN, NDFIP1, NDRG1,
NDRG2, NDRG4, NDST1, NDUFA11, NDUFA3, NDUFA5, NDUFA7, NDUFA9, NDUFAB1, NDUFAF6, NDUFAF7, NDUFAF8, NDUFB10, NDUFB2, NDUFB3, NDUFB4, NDUFB5, NDUFB6, NDUFB7, NDUFB9, NDUFC1, NDUFC2, NDUFS2, NDUFS3, NDUFS7,
NDUFS8, NDUFV1, NDUFV3, NECAB1, NECAP1, NECTIN2, NEDD8, NEDD9, NEIL2, NEK1, NEK11, NEK2, NEK7, NEK9, NELFB, NELFCD, NEMF, NEMP2, NET1, NEU1, NEURL1, NEURL1B, NEURL3, NEURL4, NEUROG1,
NEUROG3, NFATC2, NFATC3, NFE2L3, NFIC, NFIX, NFKB2, NFKBIB, NFKBIE, NFKBIZ, NFRKB, NFU1, NFX1, NFYB, NGDN, NHEJ1, NHLH1, NHLRC4, NHP2, NIBAN2, NIBAN3, NICN1, NID2, NIF3L1, NINJ1,
NINJ2, NIPA1, NIPAL2, NIPAL3, NIPSNAP1, NIPSNAP2, NIT1, NIT2, NKAIN1, NKAPD1, NKD1, NKG7, NKX1-2, NKX2-6, NKX3-1, NLE1, NLK, NLRC4, NLRP1, NLRP6, NME2, NME3, NMI, NMRK2, NMT1,
NNT, NOA1, NOB1, NOC4L, NOD2, NOL12, NOL4L, NOL6, NOL9, NOM1, NOMO1, NOP16, NOP2, NOP53, NOP56, NOP58, NOP9, NOPCHAP1, NOS1, NOSIP, NOTCH1, NOTCH3, NOVA2, NOX1, NOXA1,
NOXRED1, NPC1, NPEPL1, NPFFR1, NPHP1, NPHP3, NPHP4, NPPB, NPR1, NPRL2, NPRL3, NPSR1, NPTXR, NPW, NPY4R, NR0B2, NR2C1, NR2C2AP, NRARP, NRBF2, NRBP2, NRG4, NRIP3, NRL, NRP2,
NRTN, NRXN2, NSL1, NSMAF, NSMCE1, NSMCE2, NSMCE4A, NSMF, NSUN2, NSUN3, NSUN5, NT5C3A, NT5C3B, NT5DC1, NT5M, NTF4, NTHL1, NTNG2, NTRK1, NTSR1, NUAK1, NUBP1, NUBP2, NUBPL, NUCB1,
NUCB2, NUCLEOLIN, NUDC, NUDCD2, NUDT1, NUDT13, NUDT14, NUDT16, NUDT16L1, NUDT18, NUDT2, NUDT4, NUDT5, NUDT7, NUDT8, NUGGC, NUMBL, NUP107, NUP133, NUP155, NUP160, NUP188, NUP210, NUP35, NUP37,
NUP43, NUP93, NUPR1, NUPR2, NUSAP1, NWD1, NXF3, NXPE3, NXPH4, NYNRIN, OAS3, OAZ1, OAZ2, OCIAD2, ODAD3, ODAD4, ODAPH, ODF2, ODF2L, OFD1, OGG1, OIP5, OLA1, OLFM2, OLFM4,
OLFML2A, OLFML3, OMG, OMP, ONECUT1, OOSP1, OPALIN, OPN3, OPN4, OPRK1, OPRL1, OPTC, OR10C1, OR10J5, OR2B11, OR2C1, OR2H2, OR2L2, OR2T8, OR4D2, OR4E2, OR51F2, OR51S1, OR52N4, OR6K2,
OR6P1, ORAI2, ORAI3, ORC1, ORC3, ORC5, ORM1, ORMDL1, ORMDL2, ORMDL3, OS9, OSBP, OSBPL2, OSBPL3, OSBPL7, OSCAR, OSER1, OSGIN1, OSM, OSMR, OST4, OSTM1, OTOP2, OTOS, OTUD3,
OTUD4, OTUD7B, OTULIN, OVOL1, OXLD1, OXT, P2RX1, P2RX3, P2RX7, P2RY12, P2RY13, P2RY14, P2RY2, P2RY6, P3H1, P3H3, P4HA3, P4HB, PABIR1, PABPN1, PACC1, PACS2, PACSIN1, PACSIN2, PADI2,
PADI6, PAFAH1B3, PAFAH2, PAGR1, PAK1IP1, PAK3, PAK6, PALD1, PALM, PAM16, PAMR1, PAN2, PANK4, PANX1, PAOX, PAPLN, PAPSS1, PAQR7, PAQR8, PARD3B, PARD6A, PARD6B, PARG, PARK7, PARN,
PARP10, PARP11, PARP14, PARP16, PARP4, PARP9, PARPBP, PARS2, PARVG, PASK, PAX2, PAXIP1, PAXX, PBK, PBRM1, PBX3, PBXIP1, PCBP4, PCDH12, PCDHB12, PCDHGA1, PCDHGC4, PCDHGC5, PCED1A, PCGF1,
PCGF2, PCGF3, PCGF5, PCGF6, PCID2, PCK1, PCK2, PCMTD2, PCNP, PCNT, PCNX3, PCOLCE, PCP4L1, PCSK4, PCTP, PCYOX1, PCYT2, PDCD1, PDCD4, PDCD5, PDCD7, PDCL, PDE2A, PDE4A, PDE4B,
PDE4C, PDE4DIP, PDE6C, PDE6D, PDE8A, PDF, PDGFA, PDGFC, PDGFRB, PDHB, PDHX, PDIA6, PDLIM2, PDLIM5, PDLIM7, PDP2, PDPK1, PDPR, PDRG1, PDXK, PDZD2, PDZD4, PDZK1IP1, PEA15, PEBP1,
PEDS1, PELI1, PELI3, PELP1, PEPD, PER1, PER2, PERP, PES1, PET100, PEX10, PEX11B, PEX11G, PEX16, PEX19, PEX3, PEX7, PFAS, PFDN2, PFDN5, PFDN6, PFKFB3, PFKFB4, PFKL, PFKM,
PGAP3, PGAP4, PGBD1, PGBD5, PGF, PGGHG, PGLYRP1, PGLYRP2, PGPEP1, PGPEP1L, PGRMC1, PHACTR2, PHAF1, PHB1, PHB2, PHETA1, PHF1, PHF11, PHF13, PHF14, PHF19, PHF2, PHF20, PHF21B, PHF7,
PHKG2, PHLDA3, PHLDB1, PHLDB2, PHPT1, PHTF2, PHYH, PHYHD1, PHYHIP, PHYKPL, PI4KA, PIANP, PIAS4, PIBF1, PICK1, PIDD1, PIGC, PIGF, PIGG, PIGK, PIGO, PIGP, PIGQ, PIGR, PIGS,
PIGT, PIGV, PIGW, PIGY, PIH1D2, PIK3C2A, PIK3C2B, PIK3C3, PIK3CA, PIK3IP1, PIK3R5, PIK3R6, PIKFYVE, PIM2, PIM3, PIMREG, PIN1, PIN4, PINX1, PIP4K2B, PIP4K2C, PIP5K1A, PIPOX, PITHD1, PITPNA,
PITPNM1, PITPNM2, PITRM1, PIWIL4, PJA1, PKD1L3, PKDCC, PKHD1, PKHD1L1, PKIB, PKN1, PKN3, PKP2, PKP3, PLA1A, PLA2G12A, PLA2G15, PLA2G2C, PLA2G2E, PLA2R1, PLAC1, PLAU, PLAUR, PLB1, PLCB2,
PLCB3, PLCD1, PLCD3, PLCG1, PLCH2, PLCL2, PLCXD1, PLCXD3, PLD3, PLD6, PLEC, PLEK, PLEK2, PLEKHA1, PLEKHA4, PLEKHA8, PLEKHB1, PLEKHB2, PLEKHF1, PLEKHG2, PLEKHG3, PLEKHM1, PLEKHO1, PLET1, PLGRKT,
PLIN2, PLIN3, PLIN5, PLK1, PLK3, PLOD1, PLPBP, PLSCR3, PLSCR5, PLXNA1, PLXNA3, PLXNB1, PLXNB2, PM20D1, PMEL, PMP22, PMPCA, PMS1, PMS2, PMVK, PNCK, PNKD, PNKP, PNO1, PNPLA2,
PNPLA3, PNPLA7, PNPO, PNRC2, POC1A, POC1B, POC5, PODN, PODNL1, POFUT2, POFUT4, POGLUT1, POGLUT2, POLB, POLD1, POLD2, POLD4, POLDIP2, POLDIP3, POLE, POLG2, POLR1A, POLR1B, POLR1C, POLR1E,
POLR1G, POLR1H, POLR1HASP, POLR2B, POLR2C, POLR2D, POLR2F, POLR2G, POLR2L, POLR3A, POLR3B, POLR3C, POLR3F, POLR3H, POLRMT, POMGNT1, POMGNT2, POMT1, PON2, PON3, POP1, POP4, POPDC2, POR, POU2AF1,
POU4F1, PPARA, PPARD, PPARGC1B, PPCDC, PPCS, PPDPF, PPFIA1, PPFIA3, PPFIA4, PPIA, PPIB, PPIE, PPIF, PPIH, PPIL2, PPIL3, PPIL4, PPL, PPM1F, PPM1J, PPM1L, PPM1M, PPP1CC, PPP1R13B,
PPP1R13L, PPP1R15A, PPP1R16A, PPP1R16B, PPP1R1C, PPP1R21, PPP1R27, PPP1R36, PPP1R3B, PPP1R3E, PPP1R3F, PPP1R7, PPP2CA, PPP2R2A, PPP2R2D, PPP2R5B, PPP2R5E, PPP3R1, PPP4R1, PPP6R3, PPT2, PPWD1, PPY, PQBP1, PRAF2,
PRAG1, PRCC, PRDM10, PRDM15, PRDM4, PRDM9, PRDX2, PRDX5, PRDX6, PREB, PRELID1, PRELID2, PRELID3A, PRELID3B, PREPL, PREX1, PRF1, PRG2, PRG3, PRICKLE3, PRIM2, PRKAA1, PRKAA2, PRKACA, PRKAG1,
PRKAG2, PRKAG3, PRKAR1A, PRKAR2B, PRKCB, PRKCG, PRKCH, PRKCSH, PRKCZ, PRKD2, PRKDC, PRKRIP1, PRLR, PRM3, PRMT2, PRMT2IP, PRMT3, PRMT5, PRMT7, PRND, PROCR, PROKR2, PROP1, PROS1, PROX2,
PRPF18, PRPF19, PRPF31, PRPF38A, PRPF6, PRPH2, PRR3, PRR5, PRR5L, PRRC1, PRRC2A, PRRG2, PRRT2, PRSS35, PRSS41, PRSS44P, PRSS55, PRSS57, PRUNE2, PRX, PRXL2A, PRXL2B, PSAPL1, PSAT1, PSD,
PSD3, PSD4, PSEN2, PSENEN, PSIP1, PSMA1, PSMA4, PSMA5, PSMA6, PSMB10, PSMB2, PSMB3, PSMB5, PSMB6, PSMC1, PSMC3, PSMC3IP, PSMC4, PSMC5, PSMD1, PSMD13, PSMD14, PSMD3, PSMD5, PSMD6,
PSMD8, PSMD9, PSME3, PSMF1, PSMG3, PSMG4, PSPH, PSPN, PSRC1, PSTPIP1, PSTPIP2, PTAFR, PTCD1, PTCD3, PTCRA, PTDSS1, PTDSS2, PTGER4, PTGES2, PTGES3L, PTGIR, PTGR3, PTGS1, PTH2R, PTK2B,
PTK6, PTK7, PTMS, PTP4A2, PTPN1, PTPN12, PTPN14, PTPN2, PTPN23, PTPN5, PTPN6, PTPN7, PTPN9, PTPRA, PTPRC, PTPRCAP, PTPRJ, PTPRN2, PTPRS, PTPRU, PTPRVP, PTRH1, PTRH2, PTS, PTTG1,
PTTG1IP, PUS1, PUS7L, PUSL1, PVALB, PVR, PWP2, PWWP2A, PXK, PXMP2, PXMP4, PYCARD, PYCR1, PYCR2, PYGL, PYM1, PYROXD1, PZP, QARS, QDPR, QPCTL, QRFP, QRFPR, QRSL1, R3HCC1,
R3HCC1L, R3HDM4, RAB11A, RAB11FIP1, RAB11FIP3, RAB11FIP4, RAB11FIP5, RAB13, RAB18, RAB1B, RAB20, RAB22A, RAB23, RAB24, RAB26, RAB29, RAB2A, RAB31, RAB33A, RAB35, RAB36, RAB38, RAB3A, RAB3B, RAB3GAP2,
RAB3IL1, RAB40B, RAB40C, RAB43, RAB44, RAB4B, RAB5C, RAB6A, RAB7B, RAB8A, RAB9B, RABEP1, RABEP2, RABGAP1, RABGGTA, RABGGTB, RABIF, RABL3, RABL6, RAC2, RACGAP1, RAD18, RAD23B, RAD50, RAD51AP1,
RAD51C, RAD54B, RAD54L, RAD54L2, RAD9A, RAD9B, RAE1, RAF1, RALB, RALGAPA2, RALGAPB, RALGDS, RALGPS1, RAMP2, RAN, RANBP10, RANBP3L, RANBP6, RANBP9, RANGRF, RAP1GAP, RAPGEF1, RAPGEF3, RAPGEF6, RAPSN,
RARG, RARS2, RASA3, RASA4, RASAL1, RASAL3, RASD1, RASD2, RASGEF1A, RASGRF2, RASGRP1, RASGRP2, RASGRP3, RASL10A, RASL10B, RASL11B, RASSF1, RASSF2, RASSF5, RASSF7, RASSF8, RBCK1, RBL2, RBM12B, RBM15B,
RBM18, RBM34, RBM38, RBM39, RBM47, RBM5, RBM6, RBM7, RBMX2, RBMXL1, RBPJL, RBX1, RCAN1, RCE1, RCN1, RCN3, RCOR2, RCSD1, RDH12, RECK, RECQL, RECQL4, RECQL5, REEP2, REEP4,
REEP6, RELA, RELB, RELL1, RELL2, RELT, REM2, RENBP, REPIN1, RER1, RERE, RETN, RETREG1, RETREG2, RETSAT, REX1BD, REXO1, RFC1, RFC3, RFC4, RFC5, RFLNA, RFNG, RFWD3, RFX5,
RFX6, RFXANK, RFXAP, RGCC, RGL2, RGP1, RGS1, RGS11, RGS12, RGS13, RGS14, RGS19, RGS3, RGS7, RGS9BP, RGSL1, RHBDD3, RHBDF1, RHBDF2, RHBDL1, RHEBL1, RHNO1, RHOB, RHOC, RHOD,
RHOJ, RHOT2, RHOV, RHPN1, RHPN2, RIBC2, RICTOR, RIDA, RILPL2, RIMOC1, RIN1, RIN3, RING1, RINL, RIOK1, RIPK3, RIPOR1, RIPOR2, RIPOR3, RITA1, RLBP1, RMDN3, RMI2, RMND5B, RNASE11,
RNASE13, RNASE6, RNASEH2A, RNASEH2B, RNASEH2C, RND1, RNF115, RNF121, RNF123, RNF126, RNF141, RNF145, RNF149, RNF166, RNF167, RNF168, RNF180, RNF181, RNF183, RNF185, RNF186, RNF187, RNF208, RNF224, RNF24,
RNF25, RNF26, RNF34, RNF38, RNF39, RNF40, RNF43, RNF44, RNF5, RNGTT, RNH1, RNPC3, RNPEPL1, RNU12, ROGDI, ROM1, ROPN1L, RORC, RP1L1, RPAP2, RPAP3, RPF2, RPH3A, RPIA, RPL10A,
RPL12, RPL13, RPL14, RPL18A, RPL23, RPL26, RPL27A, RPL28, RPL32, RPL36, RPL37A, RPL39L, RPLP2, RPN1, RPN2, RPP14, RPP21, RPP25L, RPP30, RPP40, RPS15A, RPS16, RPS19BP1, RPS20, RPS26,
RPS27A, RPS28, RPS29, RPS5, RPS6, RPS6KA1, RPS6KA4, RPS6KB1, RPS6KB2, RPS6KL1, RPTOR, RPUSD1, RPUSD3, RRAD, RRAGC, RRM2B, RRN3, RRP1, RSL1D1, RSPH1, RSPH14, RSRC2, RSU1, RTBDN, RTCA,
RTEL1, RTF2, RTKN, RTN4IP1, RTN4RL1, RUFY1, RUFY4, RUNDC1, RUNDC3A, RUNX3, RUSC1, RUSF1, RUVBL1, RUVBL2, RWDD1, RWDD3, RXFP3, RXRA, RXRB, RXYLT1, S100A1, S100A13, S100A4, S100PBP, S1PR1,
S1PR2, S1PR4, SAAL1, SAC3D1, SACK1E, SACK1G, SACS, SAE1, SALL2, SAMD1, SAMD10, SAMD4A, SAMD7, SAMD8, SAMSN1, SAMTOR, SAP25, SAP30BP, SAP30L, SAPCD1, SAPCD2, SAR1A, SAR1B, SARM1, SARNP,
SARS2, SASH3, SAXO4, SAYSD1, SBDS, SBNO1, SCAI, SCAMP2, SCAMP4, SCAMP5, SCAND1, SCAP, SCARB1, SCARB2, SCARF2, SCARNA2, SCD, SCD5, SCFD2, SCGB1C1, SCIMP, SCLY, SCML2, SCML4, SCN11A,
SCN2A, SCN2B, SCN3B, SCN5A, SCNM1, SCRIB, SCRN1, SCRT1, SCRT2, SCUBE3, SCYL1, SCYL3, SDAD1, SDC3, SDC4, SDCBP, SDCBP2, SDE2, SDF2L1, SDF4, SDHAF2, SDHAF4, SDHB, SDHC, SDHD,
SDR39U1, SDR42E1, SEC11A, SEC11C, SEC14L4, SEC14L5, SEC16B, SEC22B, SEC22C, SEC23B, SEC23IP, SEC24B, SECISBP2, SECISBP2L, SELENBP1, SELENOF, SELENOH, SELENOK, SELENOO, SELENOV, SELENOW, SELPLG, SEMA3B, SEMA3G, SEMA4A,
SEMA4B, SEMA4C, SEMA5A, SEMA6B, SEMA6C, SENP1, SENP5, SENP7, SEPSECS, SEPTIN1, SEPTIN11, SEPTIN3, SEPTIN6, SEPTIN8, SERAC1, SERF1A, SERF2, SERHL, SERINC3, SERINC5, SERPINA9, SERPINB1, SERPINB5, SERPINB9, SERPINE1,
SERPINE2, SERPINF2, SERTAD2, SETD4, SETD6, SETMAR, SETX, SEZ6L2, SF3A3, SF3B4, SF3B5, SFMBT1, SFN, SFR1, SFRP2, SFRP4, SFSWAP, SFT2D2, SFT2D3, SFXN2, SFXN4, SGK2, SGK3, SGSH, SGSM3,
SGTA, SH2B2, SH2D2A, SH2D3C, SH2D4A, SH2D5, SH3BGRL3, SH3BP1, SH3BP2, SH3BP5, SH3BP5L, SH3GLB1, SH3GLB2, SH3KBP1, SH3PXD2B, SH3TC1, SH3TC2, SHANK1, SHARPIN, SHB, SHCBP1, SHF, SHISA4, SHISA5, SHISA7,
SHLD1, SHQ1, SIAH2, SIAH3, SIDT2, SIGLEC10, SIGLEC5, SIGMAR1, SIK3, SIKE1, SIL1, SIMC1, SIPA1, SIRAL2, SIRPA, SIRT2, SIRT3, SIRT6, SIRT7, SIT1, SIVA1, SIX4, SIX5, SKA3, SKI,
SKIC8, SLA, SLAIN1, SLAMF8, SLAMF9, SLBP, SLC10A7, SLC11A1, SLC11A2, SLC12A4, SLC12A7, SLC12A9, SLC13A5, SLC14A1, SLC15A3, SLC16A13, SLC16A2, SLC16A5, SLC17A2, SLC17A5, SLC17A7, SLC17A9, SLC19A2, SLC1A2, SLC1A3,
SLC1A4, SLC1A7, SLC20A1, SLC20A2, SLC22A12, SLC22A14, SLC22A15, SLC22A17, SLC22A23, SLC22A4, SLC24A4, SLC25A10, SLC25A11, SLC25A17, SLC25A22, SLC25A23, SLC25A29, SLC25A3, SLC25A32, SLC25A34, SLC25A35, SLC25A37, SLC25A39, SLC25A42, SLC25A44,
SLC25A45, SLC26A11, SLC26A4, SLC26A5, SLC27A2, SLC27A3, SLC27A6, SLC29A1, SLC29A2, SLC2A1, SLC2A3, SLC2A4, SLC2A5, SLC2A6, SLC2A8, SLC30A1, SLC30A3, SLC30A6, SLC31A2, SLC34A3, SLC35A1, SLC35A3, SLC35B1, SLC35B3, SLC35B4,
SLC35C1, SLC35D1, SLC35D3, SLC35G1, SLC35G3, SLC35H1, SLC36A4, SLC37A2, SLC37A3, SLC37A4, SLC38A10, SLC38A12, SLC38A3, SLC38A6, SLC38A8, SLC39A13, SLC39A4, SLC41A3, SLC43A1, SLC43A2, SLC44A4, SLC44A5, SLC45A1, SLC46A3, SLC4A1,
SLC4A1AP, SLC4A2, SLC4A7, SLC4A8, SLC50A1, SLC52A2, SLC60A1, SLC61A1, SLC66A1, SLC66A2, SLC66A3, SLC6A12, SLC6A13, SLC6A4, SLC6A5, SLC6A6, SLC6A8, SLC75A1, SLC7A3, SLC7A5, SLC7A6OS, SLC8A2, SLC8B1, SLC9A6, SLC9A7,
SLCO2A1, SLCO2B1, SLCO5A1, SLF2, SLFN12, SLFN12L, SLFN13, SLFN5, SLPI, SLU7, SLX1B, SLX9, SMAD3, SMAD9, SMAGP, SMAP1, SMARCAD1, SMARCC1, SMARCC2, SMARCD1, SMARCD2, SMARCD3, SMARCE1, SMC1B, SMC3,
SMC5, SMCO3, SMG5, SMG8, SMIM1, SMIM11, SMIM12, SMIM15, SMIM19, SMIM20, SMIM3, SMIM5, SMIM7, SMIM8, SMIM9, SMOX, SMPD1, SMPD3, SMPD5, SMPDL3A, SMPDL3B, SMS, SMTNL1, SMTNL2, SMURF1,
SMYD1, SMYD2, SMYD3, SMYD5, SNAI1, SNAI2, SNAI3, SNAP29, SNAP47, SNAPC2, SNAPC5, SNED1, SNF8, SNHG3, SNHG7, SNIP1, SNN, SNORA15, SNORA17A, SNORA17B, SNORA21, SNORA28, SNORA31, SNORA33, SNORA47,
SNORA52, SNORA62, SNORA64, SNORA65, SNORA68, SNORA74A, SNORD100, SNORD103C, SNORD110, SNORD15B, SNORD17, SNORD19, SNORD1A, SNORD1B, SNORD1C, SNORD22, SNORD35B, SNORD37, SNORD38A, SNORD42A, SNORD45B, SNORD45C, SNORD49A, SNORD49B, SNORD4A,
SNORD52, SNORD57, SNORD58B, SNORD65, SNORD68, SNORD69, SNORD72, SNORD73A, SNORD82, SNORD83B, SNORD87, SNORD88A, SNORD88C, SNORD91A, SNORD95, SNORD96A, SNPH, SNRNP35, SNRNP40, SNRPC, SNRPD2, SNRPD3, SNRPF, SNRPG, SNTB2,
SNUPN, SNX18, SNX19, SNX20, SNX21, SNX22, SNX30, SNX32, SNX6, SNX8, SNX9, SOAT2, SOCS3, SORBS1, SORBS3, SORCS2, SORL1, SOS2, SP110, SP140, SP7, SPACA4, SPACA9, SPAG1, SPAG6,
SPATA17, SPATA24, SPATA2L, SPATA33, SPATA4, SPCS1, SPECC1, SPG21, SPG7, SPHK1, SPI1, SPIC, SPICE1, SPINDOC, SPINK5, SPINT1, SPINT2, SPIRE1, SPIRE2, SPMAP2, SPMIP7, SPMIP9, SPNS3, SPOPL, SPOUT1,
SPP1, SPPL2A, SPPL2B, SPPL3, SPRED3, SPRING1, SPRTN, SPRYD4, SPSB3, SPTBN4, SPTLC2, SPTSSA, SPZ1, SQLE, SQSTM1, SRBD1, SRC, SRD5A3, SREBF1, SREBF2, SREK1IP1, SRGAP3, SRGN, SRM, SRMS,
SRP14, SRP19, SRP72, SRP9, SRPK1, SRPK2, SRPK3, SRPRA, SRPRB, SRRD, SRRM1, SRSF6, SS18L2, SSBP4, SSC5D, SSMEM1, SSPOP, SSR2, SSR4, SSTR3, SSX2IP, ST18, ST3GAL1, ST3GAL2, ST3GAL4,
ST3GAL5, ST6GALNAC6, ST8SIA3, ST8SIA6, STAMBP, STAP2, STARD10, STARD3NL, STAT2, STAT4, STAT5A, STAT5B, STEAP3, STIP1, STK10, STK11, STK16, STK25, STK3, STK32A, STK33, STK36, STK38, STKLD1, STMN1,
STN1, STOML1, STOML2, STON2, STRA13, STRADB, STRAP, STRN, STRN4, STUB1, STUM, STX12, STX18, STX1A, STX4, STX5, STX6, STX7, STX8, STXBP2, STXBP3, STXBP4, STXBP5L, STYX, STYXL1,
SUCLG1, SUCLG2, SUCNR1, SUCO, SUFU, SUGP1, SUGP2, SUMO3, SUPT16H, SUPT7L, SUPV3L1, SURF1, SURF2, SURF4, SURF6, SUSD1, SUSD2, SUSD3, SV2A, SVOP, SWI5, SWSAP1, SYCE1L, SYMPK, SYNC,
SYNE3, SYNGR3, SYNPO, SYNPO2, SYP, SYPL1, SYT17, SYT4, SYT5, SYTL1, SZRD1, SZT2, TAAR9, TAB1, TAC4, TACC2, TACC3, TACO1, TADA2B, TAF12, TAF13, TAF1C, TAF1D, TAF5, TAF6,
TAF6L, TAFAZZIN, TALDO1, TAMALIN, TAMM41, TANC2, TANGO2, TAP2, TAPBP, TAPBPL, TAPT1, TARS2, TAS1R1, TAS2R38, TASL, TATDN1, TATDN3, TBC1D1, TBC1D10A, TBC1D10B, TBC1D12, TBC1D15, TBC1D19, TBC1D2, TBC1D23,
TBC1D24, TBC1D30, TBC1D31, TBC1D5, TBC1D8, TBC1D9B, TBCA, TBCC, TBCD, TBCE, TBCK, TBKBP1, TBL3, TBP, TBPL1, TBX21, TBX4, TBXA2R, TBXT, TCAIM, TCAM1P, TCEA2, TCF19, TCF4, TCF7,
TCHP, TCIRG1, TCP11L1, TCP11L2, TDG, TDRD9, TEAD2, TEAD3, TEC, TECPR1, TECPR2, TECR, TECTA, TEDC2, TEF, TEFM, TEKTIP1, TELO2, TEN1, TENT4B, TENT5A, TENT5B, TENT5C, TEPSIN, TERF2,
TERF2IP, TERT, TESC, TESK1, TESK2, TESMIN, TET1, TET3, TEX13B, TEX14, TEX22, TEX261, TEX30, TEX35, TEX36, TEX44, TFB1M, TFB2M, TFDP1, TFG, TFIP11, TFPI2, TFPT, TFR2, TGDS,
TGFB1, TGFBR3, TGFBRAP1, TGIF2, TGM2, THADA, THAP1, THEM6, THEMIS2, THG1L, THNSL1, THOC3, THOC5, THOC6, THOP1, THRA, THRAP3, THSD1, THSD7B, THUMPD1, THYN1, TIAL1, TIAM2, TICAM1, TICAM2,
TIFA, TIGD4, TIMD4, TIMM10B, TIMM13, TIMM17B, TIMM22, TIMM23, TIMM29, TIMM44, TIMM50, TIMM8A, TIMM8B, TIMM9, TINAGL1, TIPE1, TIPRL, TJP3, TKFC, TKT, TLCD1, TLE2, TLE5, TLE6, TLL2,
TLNRD1, TLR1, TLR2, TLR5, TLR6, TLR9, TM2D1, TM2D2, TM2D3, TM4SF19, TM4SF5, TM7SF2, TM7SF3, TMA7, TMBIM6, TMC7, TMC8, TMCO4, TMED1, TMED6, TMED9, TMEM100, TMEM101, TMEM106A, TMEM107,
TMEM11, TMEM120B, TMEM127, TMEM128, TMEM130, TMEM131L, TMEM134, TMEM135, TMEM140, TMEM141, TMEM147, TMEM14C, TMEM151A, TMEM160, TMEM161A, TMEM161B, TMEM163, TMEM164, TMEM167B, TMEM170A, TMEM170B, TMEM171, TMEM176A, TMEM176B, TMEM179B,
TMEM184A, TMEM184B, TMEM185A, TMEM185B, TMEM192, TMEM198, TMEM198B, TMEM209, TMEM216, TMEM218, TMEM219, TMEM221, TMEM230, TMEM234, TMEM240, TMEM247, TMEM25, TMEM250, TMEM253, TMEM255A, TMEM256, TMEM26, TMEM266, TMEM268, TMEM33,
TMEM39A, TMEM40, TMEM41A, TMEM45A, TMEM50A, TMEM52, TMEM53, TMEM54, TMEM59L, TMEM60, TMEM63B, TMEM63C, TMEM65, TMEM67, TMEM70, TMEM79, TMEM80, TMEM82, TMEM86A, TMEM87A, TMEM95, TMEM98, TMIGD1, TMOD2, TMOD3,
TMPRSS4, TMPRSS7, TMPRSS9, TMTC1, TMTC4, TMUB1, TMX1, TMX2, TMX3, TMX4, TNFAIP1, TNFAIP2, TNFRSF10B, TNFRSF11A, TNFRSF12A, TNFRSF13B, TNFRSF13C, TNFRSF14, TNFRSF17, TNFRSF18, TNFRSF1B, TNFRSF25, TNFRSF4, TNFRSF8, TNFSF11,
TNFSF13, TNFSF13B, TNFSF14, TNFSF15, TNFSF9, TNIP1, TNIP2, TNIP3, TNK2, TNNI2, TNNT1, TNNT2, TNNT3, TNP2, TNRC6B, TNS1, TNS2, TNS4, TOE1, TOLLIP, TOM1L2, TOMM20, TOMM40, TOMM40L, TOMM5,
TOMM6, TOMM7, TOMM70, TOP1MT, TOP2A, TOP3B, TOR1A, TOR1AIP2, TOX, TP53I11, TP53I13, TP53INP1, TP53INP2, TP53RK, TP73, TPBGL, TPCN1, TPCN2, TPD52, TPD52L2, TPH1, TPI1, TPM1, TPM3, TPP1,
TPRA1, TPRG1L, TRABD, TRAF2, TRAF3, TRAF3IP2, TRAF3IP3, TRAK2, TRAM2, TRAPPC1, TRAPPC10, TRAPPC12, TRAPPC14, TRAPPC2, TRAPPC2L, TRAPPC3, TRAPPC6A, TRAPPC8, TRAPPC9, TREM1, TREML2, TREML4, TREX1, TRIAP1, TRIB3,
TRIM14, TRIM15, TRIM16, TRIM2, TRIM21, TRIM25, TRIM26, TRIM27, TRIM28, TRIM29, TRIM31, TRIM35, TRIM40, TRIM41, TRIM44, TRIM45, TRIM56, TRIM58, TRIM62, TRIM63, TRIM66, TRIM67, TRIM69, TRIM7, TRIM72,
TRIOBP, TRIP10, TRIQK, TRMT1, TRMT10C, TRMT11, TRMT112, TRMT44, TRMT5, TRMT6, TRMT61A, TRMT61B, TRMU, TRNP1, TRPC2, TRPM2, TRPM7, TRPV2, TRUB2, TSC1, TSC2, TSEN15, TSEN2, TSFM, TSG101,
TSLIG1, TSLIG2, TSLIG3C, TSN, TSNAX, TSNAXIP1, TSPAN1, TSPAN15, TSPAN2, TSPAN31, TSPAN32, TSPAN4, TSPAN5, TSPO, TSPO2, TSPOAP1, TSR2, TSSC4, TST, TTC1, TTC13, TTC16, TTC17, TTC19, TTC21A,
TTC3, TTC32, TTC33, TTC38, TTC39C, TTC4, TTC7B, TTF1, TTI2, TTLL11, TTLL12, TTLL7, TTYH2, TTYH3, TUBA1A, TUBA4A, TUBA8, TUBB2A, TUBB2B, TUBB3, TUBB6, TUBD1, TUBGCP2, TUBGCP3, TUBGCP4,
TUFM, TUSC2, TUT1, TUT7, TVP23A, TWIST2, TWNK, TWSG1, TXLNA, TXLNB, TXN2, TXNDC2, TXNDC5, TXNL4B, TXNRD1, TXNRD2, TYK2, TYRO3, TYROBP, TYW3, TYW5, U2AF1L4, UAP1, UAP1L1, UBA3,
UBA5, UBA7, UBAC1, UBAC2, UBC, UBE2B, UBE2C, UBE2D2, UBE2E3, UBE2F, UBE2I, UBE2J2, UBE2L3, UBE2N, UBE2Q1, UBE2Q2, UBE2V1, UBE2W, UBE3B, UBE3C, UBL3, UBL4A, UBLCP1, UBOX5, UBQLN4,
UBR4, UBR5, UBXN10, UBXN11, UBXN2B, UBXN6, UBXN7, UCN2, UFD1, UGP2, UGT1A10, UHRF1, ULK4, UNC13A, UNC45A, UNC50, UNC5B, UNC93B1, UNG, UNKL, UPF1, UPF3A, UPK1B, UPK2, UPP1,
UQCC1, UQCC2, UQCC5, UQCR10, UQCR11, UQCRB, UQCRFS1, UQCRQ, URB1, URB2, URM1, USB1, USF3, USH1G, USO1, USP16, USP19, USP20, USP21, USP22, USP27X, USP3, USP30, USP31, USP33,
USP39, USP40, USP45, USP46, USP6NL, UTP20, UTP23, UTP25, UTS2, UVRAG, UVSSA, VAMP2, VAMP3, VAMP8, VANGL2, VAPB, VARS2, VASH1, VASN, VAT1, VAV1, VAV2, VAX2, VDAC1, VDR,
VEGFB, VGF, VHL, VIM, VIPAS39, VIPR2, VMA12, VMA21, VMAC, VMO1, VMP1, VNN3P, VPREB3, VPS11, VPS13A, VPS13B, VPS16, VPS18, VPS26A, VPS26C, VPS28, VPS29, VPS33A, VPS33B, VPS35L,
VPS36, VPS37A, VPS37B, VPS37D, VPS39, VPS41, VPS45, VPS4A, VPS51, VPS9D1, VRK1, VRK2, VSIG10, VSIR, VSTM5, VTA1, VWA1, VWA5A, VWA5B2, VWA8, WAC, WARS1, WARS2, WAS, WASF2,
WASHC1, WASHC3, WASHC5, WBP1L, WBP2, WDCP, WDFY1, WDFY4, WDR1, WDR13, WDR18, WDR20, WDR25, WDR3, WDR35, WDR4, WDR41, WDR45, WDR45B, WDR46, WDR48, WDR5, WDR53, WDR54, WDR55,
WDR5B, WDR6, WDR75, WDR76, WDR81, WDR90, WDSUB1, WFDC5, WFIKKN2, WHR1, WHRN, WIF1, WIPF1, WIPF2, WIPI1, WIZ, WNK4, WNT1, WNT10A, WNT10B, WNT16, WNT2, WNT2B, WNT3, WRAP73,
WRNIP1, WSB2, WWP1, WWP2, XAB2, XAF1, XCR1, XDH, XIAP, XIRP1, XKR6, XKR8, XPNPEP1, XRCC1, XRCC2, XRCC3, XRCC5, XXYLT1, XYLB, XYLT1, XYLT2, YARS1, YBX2, YEATS2, YEATS4,
YIF1A, YIF1B, YIPF2, YIPF3, YJU2, YJU2B, YKT6, YOD1, YPEL3, YPEL4, YRDC, YWHAE, YWHAZ, ZBED4, ZBED6, ZBP1, ZBTB12, ZBTB14, ZBTB17, ZBTB18, ZBTB22, ZBTB24, ZBTB26, ZBTB3, ZBTB32,
ZBTB34, ZBTB39, ZBTB4, ZBTB42, ZBTB44, ZBTB45, ZBTB46, ZBTB48, ZBTB6, ZBTB7A, ZBTB9, ZC2HC1C, ZC3H12A, ZC3H12D, ZC3H14, ZC3H18, ZC3H3, ZC3H8, ZC3HAV1L, ZCCHC10, ZCCHC13, ZCCHC17, ZCCHC24, ZCCHC4, ZCCHC9,
ZDHHC1, ZDHHC12, ZDHHC13, ZDHHC16, ZDHHC4, ZDHHC7, ZER1, ZFAND2A, ZFAND2B, ZFAND4, ZFAT, ZFHX2, ZFP3, ZFP41, ZFP62, ZFPL1, ZFPM1, ZFR2, ZFTRAF1, ZFX, ZFYVE21, ZFYVE27, ZGPAT, ZHX2, ZKSCAN7,
ZKSCAN8, ZMAT3, ZMAT5, ZMPSTE24, ZMYM1, ZMYM2, ZMYM3, ZMYM5, ZMYND11, ZMYND12, ZNF12, ZNF143, ZNF146, ZNF169, ZNF175, ZNF180, ZNF184, ZNF189, ZNF202, ZNF205, ZNF212, ZNF213, ZNF219, ZNF22, ZNF235,
ZNF236, ZNF24, ZNF248, ZNF250, ZNF251, ZNF253, ZNF260, ZNF263, ZNF267, ZNF276, ZNF280D, ZNF287, ZNF296, ZNF316, ZNF319, ZNF322, ZNF324, ZNF335, ZNF341, ZNF358, ZNF362, ZNF366, ZNF383, ZNF385A, ZNF394,
ZNF395, ZNF408, ZNF414, ZNF436, ZNF444, ZNF446, ZNF451, ZNF467, ZNF507, ZNF511, ZNF512, ZNF512B, ZNF518A, ZNF519, ZNF526, ZNF560, ZNF565, ZNF566, ZNF580, ZNF593, ZNF595, ZNF597, ZNF609, ZNF613, ZNF628,
ZNF629, ZNF641, ZNF653, ZNF667, ZNF672, ZNF687, ZNF692, ZNF697, ZNF7, ZNF705A, ZNF707, ZNF726, ZNF740, ZNF746, ZNF750, ZNF76, ZNF761, ZNF770, ZNF771, ZNF777, ZNF780A, ZNF786, ZNF790, ZNF799, ZNF839,
ZNF91, ZNHIT2, ZNRD2, ZPBP, ZPR1, ZSCAN10, ZSCAN12, ZSCAN20, ZSCAN21, ZSCAN25, ZSCAN29, ZSWIM3, ZSWIM4, ZSWIM7, ZSWIM9, ZUP1, ZWINT, ZYG11B, ZZZ3
